Organism: Xenopus laevis
Source: Alliance of Genome Resources disease annotations
Evidence codes: IEA electronic annotation

Associated genes (2):
- ammecr1.S (AMMECR nuclear protein 1 S homeolog): implicated via orthology, IEA based on AMMECR1 (Hsa)
- ammecr1.L (AMMECR nuclear protein 1 L homeolog): implicated via orthology, IEA based on AMMECR1 (Hsa)

Disease: midface hypoplasia, hearing impairment, elliptocytosis, and nephrocalcinosis
A syndrome characterized by midface hypoplasia, hearing impairment, elliptocytosis, and nephrocalcinosis that has material basis in hemizygous mutation in the AMMECR1 gene on chromosome Xq23.
Identifier: DOID:0111859
Synonyms: AMMECR1-RELATED CONDITION; MFHIEN
Parent terms: is a X-linked recessive disease; is a nephrocalcinosis; is a syndrome; is a hereditary elliptocytosis; is a Hearing Loss; is a Craniofacial Abnormalities
